Set: actl6a
Organism: Homo sapiens
Source: Harmonizome dataset GeneRIF Biological Term Annotations
Set type: biological term
Association: gene-biological term associations from literature-supported statements describing functions of genes
Measurement: association by literature curation
actin-like 6A. This gene encodes a family member of actin-related proteins (ARPs), which share significant amino acid sequence identity to conventional actins. Both actins and ARPs have an actin fold, which is an ATP-binding cleft, as a common feature. The ARPs are involved in diverse cellular processes, including vesicular transport, spindle orientation, nuclear migration and chromatin remodeling. This gene encodes a 53 kDa subunit protein of the BAF (BRG1/brm-associated factor) complex in mammals, which is functionally related to SWI/SNF complex in S. cerevisiae and Drosophila; the latter is thought to facilitate transcriptional activation of specific genes by antagonizing chromatin-mediated transcriptional repression. Together with beta-actin, it is required for maximal ATPase activity of BRG1, and for the association of the BAF complex with chromatin/matrix. Three transcript variants that encode two different protein isoforms have been described. [provided by RefSeq, Jul 2008] (NCBI Entrez Gene Database, 86)

Genes (2):
KLF4 ACTL6A
